Organism: Homo sapiens
Source: GenCC gene-disease validity submissions

Genes (1):
- HNRNPC (heterogeneous nuclear ribonucleoprotein C): strong (autosomal dominant, PanelApp Australia) PMID:37541189

Disease: intellectual developmental disorder, autosomal dominant 74
Identifier: MONDO:0958203
